Organism: Homo sapiens
Source: Enrichr library COMPARTMENTS Curated 2025
Set type: proteins located in a subcellular compartment
Resource: https://compartments.jensenlab.org/Search

Genes (22):
- ALG1 (ALG1 chitobiosyldiphosphodolichol beta-mannosyltransferase)
- ALG13 (ALG13 UDP-N-acetylglucosaminyltransferase subunit)
- ALG14 (ALG14 UDP-N-acetylglucosaminyltransferase subunit)
- ALG2 (ALG2 alpha-1,3/1,6-mannosyltransferase)
- ALG5 (ALG5 dolichyl-phosphate beta-glucosyltransferase)
- DNAJA1 (DnaJ heat shock protein family (Hsp40) member A1)
- DNAJB2 (DnaJ heat shock protein family (Hsp40) member B2)
- HM13 (histocompatibility minor 13)
- ITPR3 (inositol 1,4,5-trisphosphate receptor type 3)
- NHLRC1 (NHL repeat containing E3 ubiquitin protein ligase 1)
- OTULINL (OTU deubiquitinase with linear linkage specificity like)
- PRKD2 (protein kinase D2)
- PTPN1 (protein tyrosine phosphatase non-receptor type 1)
- RPL27 (ribosomal protein L27)
- RPS26 (ribosomal protein S26)
- RPS28 (ribosomal protein S28)
- RPS29 (ribosomal protein S29)
- SPPL2A (signal peptide peptidase like 2A)
- SPPL2B (signal peptide peptidase like 2B)
- SPPL2C (signal peptide peptidase like 2C)
- SPPL3 (signal peptide peptidase like 3)
- THADA (THADA armadillo repeat containing)

Set: CYTOPLASMIC SIDE OF ENDOPLASMIC RETICULUM MEMBRANE
